tetrahydrobiopterin biosynthetic process
Mus musculus, Gene Ontology annotations

The chemical reactions and pathways resulting in the formation of tetrahydrobiopterin, the reduced form of biopterin (2-amino-4-hydroxy-6-(1,2-dihydroxypropyl)-pteridine). It functions as a hydroxylation coenzyme, e.g. in the conversion of phenylalanine to tyrosine.

Identifier: GO:0006729
Synonyms: 5,6,7,8-tetrahydrobiopterin biosynthetic process; tetrahydrobiopterin anabolism; tetrahydrobiopterin biosynthesis; tetrahydrobiopterin formation; tetrahydrobiopterin synthesis
Parent terms: is a diol biosynthetic process; is a pteridine-containing compound biosynthetic process; is a tetrahydrobiopterin metabolic process
Aspect: biological process
Evidence codes: IBA biological aspect of ancestor; IC inferred by curator; IDA direct assay; IEA electronic annotation; IMP mutant phenotype; ISO sequence orthology; ISS sequence or structural similarity

Genes annotated directly (7):
- Spr (sepiapterin reductase): involved in, IDA PMID:23640889; IEA; IBA
- Qdpr (quinoid dihydropteridine reductase): involved in, ISS; IBA; ISO
- Pcbd1 (pterin 4 alpha carbinolamine dehydratase/dimerization cofactor of hepatocyte nuclear factor 1 alpha (TCF1) 1): involved in, IEA
- Gch1 (GTP cyclohydrolase 1): acts upstream of or within, IC PMID:7524491 | involved in, IBA; IEA; ISO
- Dhfr (dihydrofolate reductase): involved in, IMP (occurs in endothelial cell) PMID:19666465; IMP PMID:19666465; IMP PMID:21402147
- Pts (6-pyruvoyl-tetrahydropterin synthase): acts upstream of or within, IDA PMID:9894812 | involved in, IEA; IBA
- Pcbd2 (pterin 4 alpha carbinolamine dehydratase/dimerization cofactor of hepatocyte nuclear factor 1 alpha (TCF1) 2): involved in, IEA
